# Ppap2b

Organism: Mus musculus
Source: miEAA, miRTarBase mature

microRNAs (6):
- mmu-miR-149-5p
- mmu-miR-19b-3p
- mmu-miR-181a-5p
- mmu-miR-758-3p
- mmu-miR-297a-5p
- mmu-miR-17-5p
